Organism: Homo sapiens
Source: Probes & Drugs

Targets (10):
- FTL (ferritin light chain): biochemical pActivity 4.6
- KMT2A (lysine methyltransferase 2A): biochemical pActivity 5.12
- THRB (thyroid hormone receptor beta): biochemical pActivity 4.95
- FFP: biochemical pActivity 4.75
- FBXO3 (F-box protein 3): biochemical pActivity 4.8
- APEX1 (apurinic/apyrimidinic endodeoxyribonuclease 1): biochemical pActivity 4.65
- RECQL (RecQ like helicase): biochemical pActivity 5.4
- RORC (RAR related orphan receptor C): biochemical pActivity 4.95
- BLM (BLM RecQ like helicase): biochemical pActivity 4.6
- MEN1 (menin 1): biochemical pActivity 5.12

Compound: Acid Violet 17
